ZBTB12 (zinc finger and BTB domain containing 12)
Homo sapiens, ChIP-Atlas target genes

Method: ChIP-seq peaks within 1 kb of the transcription start site, averaged over public experiments; at most 1,000 genes are listed

Genes ranked by mean peak score (1000):
NOC4L, DDX51, MEA1, KLHDC3, TMEM94, SSNA1, ANAPC2, RBM42, DCTN4, NUP214, CWC25, MYH9, PLK4, FER, TBL3, NUP133, ZNF668, ZNF646, RLF, CCDC117, ZNF226, WBP4, ELF1, FANCD2, B3GALNT2,
SSU72, PPIL4, NDC80, METTL4, RRM1, DHPS, CCDC86, HSPE1-MOB4, HSPE1, HSPD1, ATF7IP, VPS37B, NUP153, HAUS5, MRPL55, BRCA1, ADPGK, RRP1, FAM149B1, ECD, PREPL, CAMKMT, PHLPP1, TMEM183A, HES4,
RPS12, AP2B1, PDE4A, POMZP3, RNF166, CTU2, ZNF721, PIGG, TXNDC9, EIF5B, WDR11, CHMP4B, LRRC75B, CDK11B, POFUT3, PRPF4, CDC26, OXNAD1, DPH3, TXNL4B, DHX38, TRMT61B, TRIAP1, DHRS4, GTF2H3,
EIF2B1, MAGOH, CCDC124, ZNF687, CUEDC2, UFSP2, DHDDS, COMMD1, CCNL1, STAT2, ZNF335, FBXW7, COMMD3-BMI1, COMMD3, ORMDL3, HSCB, CHEK2, TRMT44, ACOX3, UQCC4, CFAP410, GTPBP3, ANO8, KPTN, NFIA,
JOSD2, PEX10, CCDC59, UBR4, ZNF227, GPAM, AASDH, RPS6KB2, SPHK2, RPL18, TRMT2A, RANBP1, TCF3, MRM3, GLOD4, HNRNPAB, TSLIG2, PAPOLA, SPTLC1, HECA, MRPL4, C1D, CCT4, DNAJB12, MED20,
BYSL, KIF15, KIAA1143, WHR1, DXO, ZBED8, NKIRAS2, SAP30BP, RECQL5, RAD18, SF3B5, CDK11A, ATP6V0B, ZNF576, IRGQ, RANBP2, POLR1H, ABCF2, ZFPL1, CDCA5, GPN1, CCDC121, ZNF593, C1orf232, PKN3,
MFN2, RNF43, TYMSOS, TYMS, SKIC2, NELFE, DEDD2, COQ8B, MAP3K7, NUFIP1, GPALPP1, CMTR1, WDR53, FBXO45, MRPL2, KLC4, WDR4, BDP1, MIB2, CLPB, RPL9, LIAS, IPO11, PELP1, APLP1,
COPS8, UBAC1, VTA1, NMBR, SAMD4B, RPS6KA2, DCLRE1C, TFPT, PRPF31, RPS8, PEF1, NHSL3, NUDT18, RNPS1, SLC25A3, BOD1, SRSF11, LRRC40, TMEM208, FBXL9P, MAPK8IP3, ATXN1L, GPR137, RNF139, RMDN3,
SMAP1, PRRT1, PPT2, PAK1IP1, C6orf52, PAK1, SUPV3L1, OGG1, GHITM, NUP155, CTDP1, BLTP1, RPL6, PTPN11, APPBP2, ING4, SLC35E1, ICE1, ZC3H3, MAPKAPK5, ZNF566, NOLC1, RAB11B, LDAH, ATP9B,
LOXL3, DOK1, CCNA2, ASPH, TPGS1, GARIN5A, EMC10, RCE1, CDKL3, PRKRIP1, FEM1A, RPA2, SRRD, HPS4, DYNLT2, ERMARD, UTP25, RAD23A, EDF1, RBM18, MRRF, SPATC1L, ZFAND2A, SERP2, PGBD4,
EMC7, TROAP, ATAD3A, DHX40, ZNF268, OLA1, AOPEP, ZNRD2, MAGOHB, TMEM222, AMOTL1, TPR, ODR4, ZNF614, CFAP20, CSNK1G2, ZNF780A, APTX, TMEM147, DUS4L-BCAP29, DUS4L, COG5, EPRS1, METTL25B, ISG20L2,
ZNF426, SNRPC, ESYT2, USP14, MEAK7, NDUFA10, DLGAP5, RBM23, RTF2, COX18, RPIA, BRAF, CRPPA, PWP1, ACAD9, TBP, RANBP6, PSMB1, CACYBP, THOC1, MTHFSD, NCAM1, PHB1, GTPBP10, PINX1,
RRP1B, HSF2BP, SRPRA, CENPW, ACVR1, SIRAL2, XPNPEP3, ST13, VPS37A, CNOT7, ZBTB21, GAN, C1orf74, CLPTM1L, HINT2, BLOC1S5, UBAP2L, LTAP1, CHMP1B, YJU2, RBKS, MVK, BABAM2, NME1-NME2, NME1,
AP5S1, TTC1, SPAG4, AMN1, TOR1AIP1, ATAD3B, MIA3, NXF1, TMEM259, TUFM, SH2B1, MORF4L1, SERP1, EIF2A, PIGU, WFDC3, DNTTIP1, ROBO3, NRDC, CCNI, JOSD1, NAT10, TTC13, NOP9, DHRS1,
FBXW2, XRCC2, XAB2, LEMD3, RPLP2, NIPSNAP3A, KLHL12, FAM228B, THOC6, NFX1, HCFC1R1, NCBP2AS2, NCBP2, GDF5, CEP250, ZNF628, MMUT, CENPQ, PPIG, LRCH4, FBXO24, RPL8, FBXL18, STX18, NAF1,
NAA80, HYAL3, RAB11A, BRMS1, UCHL5, RO60, NUP62, IL4I1, ATF5, MRPL21, IGHMBP2, FOS, ZNF140, ERF, AIG1, AP1G1, TBC1D22A, ZNF26, TMEM230, TRIM68, EIF2S2, PRR19, PAFAH1B3, EIF4A1, TSPAN31,
FDXACB1, CFAP68, PTOV1, NRAS, AKT2, SPACA9, AK8, TUBGCP6, ITPKC, TMEM203, NDOR1, HINT3, ZNG1E, ZNG1C, STT3A, POT1, ZNF337, UQCRH, LRRC41, PGM2L1, ZC3HAV1, SPRYD4, PPP2R3B, MED27, ZNF805,
SF3B6, SIVA1, LSM10, GRIPAP1, ZNF181, OGDH, ENDOV, DPH2, RNMT, MIMS1, GUK1, SCAF1, ZNF460, RFX1, PPWD1, CENPK, NBEAL1, KMT5C, RALBP1, PURB, DRC8, LHX9, FAM76A, BCAS2, NDUFV1,
PDCD7, NPHP1, DDX49, COPE, DUS2, DDX28, ZNF501, BET1, AKIRIN1, LOC102724594, U2AF1, CENPE, NELFA, NOL10, ATG5, TTI1, RPRD1B, EDC3, GPATCH3, PRPF38B, CTCF, GPSM3, RNF7, INTS12, GSTCD,
THUMPD1, STARD3NL, PCM1, TPT1, LANCL2, FZR1, WDR74, TRMO, CYCS, MAP2K1, LARS1, DNAJC30, BUD23, FBXL19, GPR108, TOMM6, DDX19A, EFCAB14, VPS33A, ELOVL5, SEC13, ZNG1F, ZNF165, SIRT2, NFKBIB,
THRAP3, ZNG1B, CHLSN, SLC9B1, TBC1D17, AKT1S1, SLC35F5, USP16, TTC23L, GCFC2, ISCU, PRMT3, PRMT9, TMEM267, GOLGA1, WASHC5, NSMCE2, FAM53C, CDC25C, THAP4, DDX18, ATG4B, EXOSC9, UBAP2, ABT1,
SIKE1, TMEM217, TBC1D22B, NCAPH2, LMF2, UBE2H, UBC, TOR1B, RPS29, ATRIP, RNF141, PRKCSH, ODAD3, IDH3B, QTRT2, CCDC191, NBR1, TLN1, CREB3, GATAD2A, CCT5, CCNH, ATPSCKMT, USP42, STAT6,
USP36, USP20, MLH1, EPM2AIP1, C9orf78, TAF11, METTL1, EEF1AKMT3, F2R, PSMB2, ZNF143, TRAP1, STX4, BICD2, CGRRF1, GALNT11, CDADC1, CBX1, SP2, ILRUN, SPTY2D1, TRIP12, SMPD4, MZT2B, FBXO36,
SLC25A16, RNH1, WDR18, ADPRS, VPS4B, TEAD1, PEX11G, COQ7, ANKRD17, MECR, SESN1, IDS, TYK2, POLR1F, ZNF2, ZGRF1, LARP7, CLCN3, GMCL1, CHCHD2, RING1, JUND, TMEM181, PRC1, LAMTOR5,
HNRNPA0, PARK7, SMU1, EMC4, TIMM10B, ARFIP2, RER1, MORN1, OPLAH, MED9, FDXR, AURKAIP1, TUBB2A, KMT2C, SLC25A25, NAIF1, BOD1L1, MRPL40, HIRA, EFTUD2, DNAAF19, PEX39, RPS28, RAB8B, NDUFA7,
ZNF266, SLC25A36, PABIR1, ZSWIM7, TTC19, TRMT5, SLC38A6, PNPLA6, LYST, ZNF354B, VCPKMT, ATG16L1, ZBED8L, RSPH1, TBCCD1, DNAJB11, CALCOCO1, RIC8B, ZNF420, FOXJ3, SPSB3, ELP1, ABITRAM, NAA40, HOMER1,
BCL2L2-PABPN1, BCL2L2, TMEM175, SLC35B1, GAK, SLC35A4, OXSR1, APBB3, GTF3C2, PSME3, P4HB, ANAPC10, ABCE1, ZNF436, ZNF304, SLC39A13, MYL5, AIRIM, ATP5ME, MED30, SNRPB2, ZNF540, VIRMA, SETD3, CCNK,
TUT1, GMPPB, TAP1, PSMB9, PRPF6, RAB5IF, RTCA, LSM2, PCID2, CUL4A, SCO1, ADPRM, TOP2B, TMEM237, LRIF1, UBE4A, POGZ, PHF7, IFT81, BAP1, HAUS4, ATG7, EMP3, SDHC, PKN2,
TMEM9, WDR75, SGTA, SGPL1, CCAR2, RFC1, SNAPC5, MRPS17, PES1, ZC3H18, RNF220, HOXB3, FAF1, GEMIN6, ZCCHC9, ANO10, SLC4A7, SENP2, C1orf174, AHI1, SLC7A6OS, PRMT7, LRRC57, HAUS2, FAM174C,
TMEM255A, PPP1R12B, FBXW9, ARHGEF7, UFD1, CDC45, USP39, THAP7, METTL23, JMJD6, SNF8, ERLIN2, CHMP4A, PFAS, ZNF565, ZNF146, ELL2, SENP5, NUMA1, LRTOMT, UQCRFS1, ZNF653, FASTKD4, MZT2A, DCAF1,
GZF1, SELENOK, C8orf33, CALM1, UTP11, ING3, CIAO3, WARS2, UBA52, RHBDD1, AHCYL1, GUF1, ARF4, LONP1, CATSPERD, SEC16A, C9orf163, TET1, STXBP3, TMTC4, MAD2L2, RPL23, COX14, MDN1, FAU,
ZSCAN22, SMC1A, RIBC1, LOC100421372, HSPA14, SMARCD2, UTP15, RFC4, ANKRA2, ZNF384, RPUSD2, LMTK2, NUDT9, BIRC2, MTURN, MZF1, MUL1, TMEM101, PTPN1, SCFD2, GTF2IRD2, FBXW11, TBC1D9, WIZ, N4BP1,
EXO1, PUM3, SPATA2, ZNF547, TRAPPC2B, SMARCA5, ATXN2, MTF1, EBP, CCNT1, ZNF200, GARS1, ZNF133, IFT172, CRKL, KAT6B, RPP14, PPIL2, HTD2, CWC22, PAX3, RECQL4, LRRC14, DIABLO, MYL6B,
MXI1, IBA57, MRPS18B, GSE1, POLR2K, FDPS, ATP6V1E1, KAT8, TRIM52, RNASEH1, NUS1, RANBP9, TTC16, PTRH1, ZNF76, COQ8A, RABGEF1, STIP1, POLR3D, PICK1, CDK5RAP2, SOS1, METTL14, ZSCAN21, PRKCH,
RPL12, LRSAM1, SECISBP2, SLC25A33, PPP6C, AMD1, MED24, ENGASE, ZNF561, MEF2A, CENPBD1P, USP8, TNFAIP1, IFT20, BAG6, MAP3K10, TIMM13, CAMLG, RAB10, DHX36, EPHX2, KAT5, CYP20A1, CHEK1, TRAPPC12,
CWF19L1, EIF1, HPS5, GTF2H1, ARIH1, GABPB2, DNAJB4, PSTK, B2M, KIF1B, ZNF180, SAMD8, TBCK, KMT2B, AIMP1, RBM3, OGA, LCLAT1, PSMD3, POLR2J3, SLC25A37, PPP4R3A, NSUN4, TRUB1, ERCC5,
NUDCD1, HNRNPDL, ENOPH1, SGF29, CFAP298-TCP10L, CFAP298, GAR1, NR6A1, ZDHHC7, TMEM128, ITGB3BP, EFCAB7, RPL27, UBQLN1, SKP2, LMBRD2, KAT7, POLR3G, MBLAC2, HOXB13, CRK, ZER1, RNF187, SKIC8, ZNF383,
SMAD7, WDHD1, SOCS4, SLC30A9, CBX8, FKBPL, DMTF1, SPC24, MADD, TMEM60, PHTF2, NRBF2, GBA1, TFCP2, CCNL2, TMEM71, PHF20L1, TMUB2, KIF23, CUL3, CEP57L1, GALK2, CXorf58, LLPH, DDX50,
SNRK, ZNF23, TMEM198, CHPF, SLC71A2, TSACC, CCT3, TSEN15, NDUFB6, TXN2, IFT27, TAF4B, PGAP2, UBE2B, PDE7A, ICE2, PABIR3, FAM76B, CEP57, STAT3, FAHD2A, HDAC6, KLHL7, COX8A, METTL13,
TPD52L2, FAM156B, FAM156A, YTHDC2, CDC14B, MANBAL, CCDC174, MVB12A, HOXA4, ASF1B, PIH1D1, ALDH16A1, KMT2D, GCC1, ZBTB5, TRMT10A, MTTP, SMARCAL1, SMIM30, PHF5A, ACO2, FBXO8, ERI3, CEP44, RSRC1
